# chromaffin

Organism: Homo sapiens
Source: Harmonizome dataset GeneRIF Biological Term Annotations
Set type: biological term
Association: gene-biological term associations from literature-supported statements describing functions of genes
Measurement: association by literature curation

Genes (26):
ADORA2A, BIRC5, CHGA, CHGB, CHRNA6, CHRNA7, CHRNB4, CRHR1, CRHR2, DLK1, EPAS1, GNAS, IL1B, NPY, OPHN1, PACSIN3, PLGRKT, RET, SCG2, SOD1, STMN2, STMN3, STXBP1, TH, TRAF2,
VHL
